# ONECUT2 (one cut homeobox 2) (part 4 of 5)

Organism: Homo sapiens
Source: GTRD 20.06
Method: at least one ChIP-seq meta-cluster of the factor in the promoter, -1000 to +100 bp from the transcription start site

Bound genes, continued:
LINC02040 LINC02048 LINC02055 LINC02056 LINC02068 LINC02098 LINC02108 LINC02112 LINC02145 LINC02160 LINC02174 LINC02210 LINC02210-CRHR1 LINC02215 LINC02217 LINC02230 LINC02235 LINC02265 LINC02274 LINC02276 LINC02286 LINC02288 LINC02292 LINC02293 LINC02309
LINC02328 LINC02331 LINC02339 LINC02343 LINC02347 LINC02349 LINC02366 LINC02372 LINC02377 LINC02392 LINC02395 LINC02402 LINC02408 LINC02410 LINC02412 LINC02432 LINC02446 LINC02453 LINC02465 LINC02492 LINC02503 LINC02517 LINC02518 LINC02532 LINC02538
LINC02541 LINC02593 LINC02608 LINC02611 LINC02613 LINC02614 LINC02639 LINC02652 LINC02658 LINC02661 LINC02669 LINC02679 LINC02683 LINC02693 LINC02704 LINC02709 LINC02729 LINC02733 LINC02739 LINC02742 LINC02752 LINC02756 LINC02762 LINC02777 LINC02790
LINC02791 LINC02823 LINC02831 LINC02833 LINC02841 LINC02844 LINC02845 LINC02846 LINC02877 LINC02882 LINC02889 LINC02900 LINC02906 LINC02941 LINC02944 LINC02945 LINC02950 LINC02951 LINC02965 LINC02971 LINC02981 LINC02984 LINC02985 LINC02987 LINC03007
LINC03013 LINC03016 LINC03019 LINC03033 LINC03041 LINC03064 LINC03095 LINC03102 LINC03110 LINC03121 LINC03122 LINC03146 LINGO1 LINS1 LIPA LIPH LIPK LIPT2 LIPT2-AS1 LITATS1 LIX1L LIX1L-AS1 LLGL2 LMAN1 LMAN2L
LMBR1 LMBRD1 LMF1 LMNB1 LMNB1-DT LMNB2 LMNTD1 LMO3 LMO4 LMO7 LMOD2 LMOD3 LNC-LBCS LNCATV LNCMB1 LNCOG LNCROPM LNCSRLR LNP1 LNPEP LNPK LNX1 LOC100128362 LOC100129422 LOC100129554
LOC100130602 LOC100131348 LOC100131557 LOC100133316 LOC100271832 LOC100287498 LOC100288001 LOC100288073 LOC100288637 LOC100289470 LOC100418723 LOC100419073 LOC100419616 LOC100419624 LOC100419755 LOC100419812 LOC100419977 LOC100420127 LOC100420186 LOC100420298 LOC100420320 LOC100420430 LOC100420531 LOC100420534 LOC100420576
LOC100420647 LOC100420765 LOC100420983 LOC100421100 LOC100421116 LOC100421385 LOC100421402 LOC100421465 LOC100421468 LOC100421646 LOC100421808 LOC100421870 LOC100421985 LOC100422020 LOC100422189 LOC100422190 LOC100422325 LOC100422399 LOC100505774 LOC100506235 LOC100507053 LOC100507250 LOC100533629 LOC100533667 LOC100533708
LOC100996361 LOC100996660 LOC101926908 LOC101926964 LOC101927020 LOC101927093 LOC101927143 LOC101927164 LOC101927259 LOC101927269 LOC101927375 LOC101927410 LOC101927413 LOC101927557 LOC101927588 LOC101927609 LOC101927661 LOC101927687 LOC101927702 LOC101927769 LOC101927822 LOC101927825 LOC101927839 LOC101927879 LOC101927993
LOC101928008 LOC101928253 LOC101928401 LOC101928450 LOC101928565 LOC101928596 LOC101928622 LOC101928893 LOC101928894 LOC101928924 LOC101928952 LOC101928965 LOC101929269 LOC101929270 LOC101929457 LOC101929566 LOC101929609 LOC101929657 LOC101929692 LOC101929698 LOC102546299 LOC102723305 LOC102723324 LOC102723413 LOC102723786
LOC102723878 LOC102724434 LOC102724719 LOC103344931 LOC105369147 LOC105369165 LOC105369167 LOC105369306 LOC105370103 LOC105370185 LOC105370473 LOC105370489 LOC105370635 LOC105370764 LOC105370769 LOC105370777 LOC105370787 LOC105370791 LOC105370947 LOC105371062 LOC105371083 LOC105371129 LOC105371240 LOC105371574 LOC105371773
LOC105371956 LOC105372061 LOC105372143 LOC105372146 LOC105372165 LOC105372295 LOC105372316 LOC105372705 LOC105372710 LOC105372747 LOC105373223 LOC105373346 LOC105373525 LOC105374041 LOC105374235 LOC105375070 LOC105375233 LOC105375523 LOC105375635 LOC105375638 LOC105375851 LOC105375878 LOC105375903 LOC105375924 LOC105376060
LOC105376174 LOC105376429 LOC105376588 LOC105376805 LOC105377155 LOC105377329 LOC105377489 LOC105377730 LOC105379196 LOC105379340 LOC107984010 LOC107984948 LOC107984970 LOC107985101 LOC107985122 LOC107985213 LOC107985792 LOC107986178 LOC107986277 LOC107986448 LOC107986777 LOC107986822 LOC107986951 LOC112268018 LOC112268136
LOC122526780 LOC124900188 LOC124900198 LOC124900199 LOC124900200 LOC124900201 LOC124900203 LOC124900204 LOC124900212 LOC124900217 LOC124900225 LOC124900226 LOC124900228 LOC124900229 LOC124900246 LOC124900256 LOC124900261 LOC124900266 LOC124900267 LOC124900291 LOC124900298 LOC124900300 LOC124900304 LOC124900306 LOC124900310
LOC124900341 LOC124900342 LOC124900347 LOC124900348 LOC124900349 LOC124900361 LOC124900366 LOC124900369 LOC124900375 LOC124900382 LOC124900383 LOC124900394 LOC124900398 LOC124900414 LOC124900422 LOC124900425 LOC124900428 LOC124900429 LOC124900432 LOC124900436 LOC124900438 LOC124900440 LOC124900441 LOC124900450 LOC124900453
LOC124900454 LOC124900471 LOC124900472 LOC124900473 LOC124900476 LOC124900520 LOC124900531 LOC124900536 LOC124900555 LOC124900560 LOC124900561 LOC124900562 LOC124900563 LOC124900637 LOC124900638 LOC124900883 LOC124900922 LOC124901020 LOC124901051 LOC124901165 LOC124901194 LOC124901221 LOC124901405 LOC124901409 LOC124901506
LOC124901509 LOC124901524 LOC124901527 LOC124901990 LOC124902062 LOC124902108 LOC124902439 LOC124902477 LOC124902479 LOC124902572 LOC124902595 LOC124902629 LOC124902752 LOC124902769 LOC124902827 LOC124903074 LOC124903098 LOC124903372 LOC124903417 LOC124903419 LOC124903421 LOC124903422 LOC124903423 LOC124903436 LOC124903667
LOC124903784 LOC124904039 LOC124904151 LOC124904154 LOC124904362 LOC124904363 LOC124904380 LOC124904546 LOC124904669 LOC124904686 LOC124904695 LOC124904721 LOC124904769 LOC124904880 LOC124904917 LOC124905013 LOC124905067 LOC124905134 LOC124905268 LOC124905293 LOC124905716 LOC124906142 LOC124906145 LOC124906148 LOC124906195
LOC124906209 LOC124906377 LOC124907760 LOC124907998 LOC127814295 LOC133332 LOC158434 LOC284788 LOC392266 LOC400748 LOC401703 LOC441887 LOC613206 LOC642474 LOC643381 LOC644169 LOC645967 LOC646012 LOC646804 LOC729141 LOC729654 LOC729732 LOC93429 LOLI1 LONP1
LONP2 LONRF1 LONRF2 LORICRIN LOXL1-AS1 LPAL2 LPAR6 LPCAT2 LPCAT2BP LPCAT3 LPIN1 LPIN2 LPP LRAT LRBA LRFN4 LRIF1 LRIG1 LRIG2 LRIG3 LRIT2 LRIT3 LRMDA LRP10 LRP11
LRP12 LRP2BP LRP6 LRP8 LRR1 LRRC1 LRRC27 LRRC28 LRRC3 LRRC31 LRRC34 LRRC36 LRRC37A14P LRRC37A3 LRRC37A5P LRRC37A6P LRRC37B LRRC41 LRRC46 LRRC49 LRRC4C LRRC51 LRRC52-AS1 LRRC57 LRRC61
LRRC69 LRRC7 LRRC71 LRRC77P LRRC8B LRRC8D LRRC9 LRRFIP1 LRRFIP2 LRRIQ1 LRRIQ3 LRRK2 LRRN4 LRRTM4-AS1 LRSAM1 LSG1 LSM10 LSM14A LSM14B LSM1P2 LSM4 LSM5 LSM6 LSM8 LSP1
LTA4H LTBP1 LTK LTN1 LUADT1 LUC7L2 LUC7L3 LUCAT1 LUM LURAP1L LURAP1L-AS1 LUZP2 LVRN LY6G6D LY6G6F LY6G6F-LY6G6D LY86-AS1 LYAR LYNX1 LYPD6B LYPLA1 LYPLAL1 LYPLAL1-DT LYRM4 LYRM7
LYRM9 LYSMD3 LYST LYZL1 M1AP MAB21L2 MAB21L3 MAB21L4 MACF1 MACROD2 MACROH2A1 MADD MAEA MAEL MAF1 MAFB MAGEA11 MAGI1 MAGI1-IT1 MAGI2 MAGI2-AS2 MAGI3 MAGOHB MAIP1 MAK16
MAL2 MALAT1 MALRD1 MAMDC2 MAML1 MAML3 MAN1A1 MAN1B1 MAN1C1 MAN2A1 MANBA MANBAL MANCR MANEA MAOA MAP10 MAP1B MAP1LC3B MAP1LC3B2 MAP2 MAP2K2 MAP2K3 MAP2K4 MAP2K5 MAP2K6
MAP3K10 MAP3K12 MAP3K13 MAP3K15 MAP3K20-AS1 MAP3K3 MAP3K4 MAP3K7 MAP3K7CL MAP3K8 MAP3K9 MAP3K9-DT MAP4 MAP4K3 MAP4K3-DT MAP4K4 MAP6D1 MAP7 MAP7-AS1 MAP9 MAPDA MAPK10 MAPK11 MAPK14 MAPK1IP1L
MAPK3 MAPK4 MAPK6 MAPK7 MAPK8 MAPK8IP2 MAPK8IP3 MAPK9 MAPKAP1 MAPKAPK5 MAPKAPK5-AS1 MAPKAPK5P1 MAPKBP1 MAPRE2 MAPT MARCHF10 MARCHF11 MARCHF3 MARCHF6 MARCHF6-DT MARCHF7 MARCHF8 MARCKS MARF1 MARK2
MARK3 MARK4 MARS2 MARVELD2 MASCRNA MASP1 MAST2 MAST4 MAT1A MAT2A MATN1 MATN2 MATR3 MAX MAX-AS1 MAZ MB MBD2 MBD5 MBIP MBL1P MBLAC2 MBNL1 MBNL1-AS1 MBNL2
MBOAT2 MBP MBTPS1 MBTPS2 MCCC1 MCCC2 MCF2L MCF2L2 MCHR1 MCM10 MCM3 MCM4 MCM6 MCM8-AS1 MCM9 MCMBP MCOLN1 MCPH1 MCRIP2 MCRS1 MCTP1 MCTS1 MCTS2 MCUB MCUR1
MCUR1-AS1 MDC1 MDGA1 MDH1 MDH1B MDH2 MDM2 MDM4 MDN1 ME1 ME2 MEA1 MEAF6 MEAK7 MECOM MECP2 MECR MED1 MED10 MED11 MED12 MED13L MED15 MED16 MED17
MED19 MED20 MED21 MED22 MED23 MED24 MED27 MED28 MED28P3 MED30 MED31 MED6 MED7 MED8 MEF2C MEF2C-AS1 MEF2D MEG3 MEGF6 MEI1 MEIG1 MEIOB MEIOC MEIOSIN MEIS1
MEIS2 MEMO1 MEP1B MERTK MESD MESP2 METAP1 METAP1D METAP2 Metazoa_SRP METTL13 METTL14 METTL15 METTL16 METTL17 METTL22 METTL23 METTL25 METTL25B METTL26 METTL3 METTL4 METTL5 METTL8 MFAP1
MFAP5 MFF MFGE8 MFN1 MFN2 MFSD1 MFSD11 MFSD6 MFSD8 MGAT2 MGAT4C MGAT4EP MGAT5 MGME1 MGP MGST1 MGST3 MIA2 MIA3 MICAL2 MICALL1 MICOS10 MICOS10-DT MICOS13 MICU1
MICU2 MICU3 MIDEAS MIDEAS-AS1 MIDN MIEF1 MIER1 MIER2 MIER3 MIGA1 MIIP MIMS2 MINDY3 MINDY4 MINK1 MIPOL1 MIR100HG MIR1200 MIR1203 MIR1206 MIR122HG MIR1246 MIR1249 MIR1255A MIR1256
MIR1273C MIR128-1 MIR1285-2 MIR1289-2 MIR1302-1 MIR1302-4 MIR133A1HG MIR148A MIR15B MIR16-1 MIR16-2 MIR181A2HG MIR1915 MIR1915HG MIR194-1 MIR194-2HG MIR1972-1 MIR211 MIR2113 MIR2113HG MIR2117HG MIR212 MIR215 MIR223HG MIR22HG
MIR2681 MIR28 MIR302F MIR30A MIR3115 MIR3124 MIR3131 MIR3136 MIR3140 MIR3146 MIR3160-1 MIR3165 MIR3168 MIR3173 MIR3188 MIR3197 MIR32 MIR324 MIR3591 MIR3617 MIR3661 MIR3666 MIR3667 MIR3667HG MIR3668
MIR3678 MIR375 MIR3910-1 MIR3921 MIR3922 MIR3924 MIR3926-1 MIR3926-2 MIR3927 MIR3928 MIR3936 MIR3936HG MIR3945HG MIR3975 MIR4251 MIR4256 MIR4259 MIR4264 MIR4276 MIR4279 MIR4280HG MIR4307 MIR4312 MIR4319 MIR4422HG
MIR4431 MIR4433A MIR4435-1 MIR4435-2 MIR4435-2HG MIR4439 MIR4446 MIR4450 MIR4453HG MIR4455 MIR4457 MIR4466 MIR4470 MIR4474 MIR4480 MIR4487 MIR449C MIR4506 MIR4510 MIR4512 MIR4515 MIR4527HG MIR454 MIR4650-1 MIR4660
MIR4661 MIR4666A MIR4670 MIR4674 MIR4676 MIR4677 MIR4679-1 MIR4679-2 MIR4681 MIR4703 MIR4714 MIR4729 MIR4734 MIR4742 MIR4769 MIR4773-1 MIR4790 MIR4791 MIR4795 MIR4796 MIR4799 MIR483 MIR5002 MIR5007 MIR5089
MIR5093 MIR5188 MIR518A2 MIR5197 MIR548A3 MIR548AA1 MIR548AO MIR548B MIR548E MIR548J MIR548O MIR548P MIR550B1 MIR553 MIR554 MIR559 MIR562 MIR567 MIR5681A MIR5684 MIR5685 MIR5688 MIR5689HG MIR5694 MIR5696
MIR570 MIR5700 MIR5702 MIR573 MIR578 MIR583 MIR588 MIR603 MIR6068 MIR6082 MIR6090 MIR610 MIR615 MIR618 MIR627 MIR633 MIR638 MIR642B MIR644A MIR648 MIR6730 MIR6781 MIR6811 MIR6839 MIR7-3
MIR7-3HG MIR7153 MIR7156 MIR7515 MIR759 MIR764 MIR7849 MIR7851 MIR7852 MIR7973-1 MIR8054 MIR8056 MIR8059 MIR8063 MIR8066 MIR8074 MIR8080 MIR8086 MIR873 MIR887 MIR924HG MIR933 MIR99A MIR99AHG MIRLET7A1
MIRLET7A1HG MIRLET7F1 MIS12 MIS18A MITD1 MITF MIX23 MKKS MKLN1 MKLN1-AS MKRN1 MKRN2 MKRN2OS MKS1 MLEC MLF1 MLF1-DT MLF2 MLLT10 MLLT3 MLPH MLST8 MMACHC MMACHCP1 MMADHC
MMADHC-DT MMD MME MMP1 MMP10 MMP12 MMP13 MMP20 MMP20-AS1 MMP28 MMP3 MMRN2 MMS19 MMS22L MNAT1 MND1 MNMIP1 MNX1 MOB3B MOB4 MOK MON1B MON2 MON2-AS1 MORC1
MORC3 MORC4 MORF4L1P4 MORF4L2 MORN3 MORN5 MOSPD2 MOV10 MOV10L1 MOXD1 MPC2 MPDU1 MPDU1-AS1 MPDZ MPHOSPH10 MPHOSPH10P1 MPHOSPH8 MPHOSPH9 MPIG6B MPND MPP1 MPP3 MPP4 MPP7 MPPE1
MPPED2 MPRIP MPV17 MPV17L2 MPZL1 MRAS MREG MRFAP1L1 MRGPRD MRGPRX1 MRGPRX3 MRNIP MRO MROH7 MROH7-TTC4 MROH8 MROH9 MRPL1 MRPL10 MRPL12 MRPL13 MRPL16 MRPL17 MRPL20 MRPL22
MRPL22P1 MRPL24 MRPL28 MRPL3 MRPL30 MRPL34 MRPL38 MRPL39 MRPL40P1 MRPL41 MRPL42 MRPL44 MRPL45 MRPL48 MRPL53 MRPL54 MRPL57 MRPL57P1 MRPS10 MRPS10P1 MRPS11 MRPS14 MRPS15 MRPS16 MRPS18C
MRPS18CP7 MRPS21 MRPS22 MRPS23 MRPS24 MRPS30 MRPS31P1 MRPS31P5 MRPS33 MRPS6 MRPS7 MRPS7P1 MRPS9 MRTFA MRTFB MS4A1 MS4A12 MS4A4A MS4A4E MS4A6A MS4A7 MS4A8 MSANTD2 MSC-AS1 MSH3
MSI2 MSL1 MSR1 MSRA MSRB2 MST1L MSTO1 MT-CYB MT-ND1 MT-ND2 MT-ND3 MT-ND4 MT-ND4L MT-ND6 MT-RNR2 MT-TA MT-TC MT-TE MT-TG MT-TI MT-TL1 MT-TM MT-TN MT-TP MT-TR
MT-TT MT-TV MT-TY MTA2 MTA3 MTAP MTARC1 MTATP6P10 MTATP6P13 MTATP6P14 MTATP6P17 MTATP6P20 MTATP6P24 MTATP6P25 MTATP6P26 MTATP6P4 MTATP6P8 MTBP MTCH1 MTCH2 MTCH2P2 MTCH2P3 MTCL1 MTCL3 MTCO1P25
MTCO1P48 MTCO1P58 MTCO2P31 MTCO2P5 MTCO3P10 MTCO3P12 MTCO3P17 MTCO3P21 MTCO3P24 MTCO3P38 MTCO3P43 MTCYBP15 MTCYBP33 MTCYBP41 MTDH MTERF1 MTERF3 MTERF4 MTF2 MTFR1 MTHFD1 MTHFD2L MTHFR MTHFS MTMR11
MTMR12 MTMR14 MTMR4 MTMR8 MTND1P20 MTND1P24 MTND1P27 MTND1P37 MTND1P9 MTND2P16 MTND2P23 MTND2P41 MTND2P9 MTND3P12 MTND3P13 MTND3P17 MTND3P21 MTND3P7 MTND3P8 MTND4LP10 MTND4LP17 MTND4LP19 MTND4LP21 MTND4LP23 MTND4LP24
MTND4LP31 MTND4P10 MTND4P2 MTND4P27 MTND4P28 MTND4P4 MTND4P5 MTND4P8 MTND5P1 MTND5P20 MTND5P23 MTND5P30 MTND5P8 MTND6P1 MTND6P14 MTND6P15 MTND6P18 MTND6P19 MTND6P25 MTND6P33 MTND6P5 MTND6P9 MTO1 MTOR MTPAP
MTR MTRES1 MTREX MTRF1L MTRFR MTRR MTSS1 MTSS2 MTUS1 MTUS1-DT MTUS2 MTX1 MTX3 MUC13 MUC7 MUTYH MVB12B MVP MX1 MX2 MYADM MYB MYBPC1 MYBPHL MYC
MYCBP MYCBP2 MYCBPAP MYCNUT MYEF2 MYH10 MYH11 MYH15 MYH2 MYH7B MYH9 MYH9-DT MYL2 MYL5 MYL6B MYLK MYLK2 MYO10 MYO15B MYO18A MYO19 MYO1B MYO1B-AS1 MYO1C MYO1D
MYO1E MYO1H MYO3A MYO3B MYO3B-AS1 MYO5B MYO5BP2 MYO5C MYO6 MYO9A MYOCOS MYOF MYOM1 MYOM2 MYPN MYRFL MYRIP MYT1 MYT1L MZT2A MZT2B N4BP1 N4BP2 N4BP2L2 N4BP2L2-IT2
N4BP3 NAA16 NAA20 NAA35 NAA38 NAA50 NAAA NAALADL1 NAALADL2 NAALADL2-AS3 NAB1 NABP1 NACA NACA4P NADK NADK2 NADSYN1 NAE1 NAGA NAIF1 NAMPT NAMPT-AS1 NANP NANS NAP1L1
NAP1L2 NAP1L4 NAPG NAPRT NARF NARF-AS2 NARS1 NARS2 NASP NAT1 NAT10 NAT8 NAV1 NAV2 NAV2-AS3 NAV2-AS5 NAV3 NAXD NAXE NBAS NBEA NBEAL1 NBEAP2 NBEAP4 NBN
NBPF1 NBPF11 NBPF19 NBPF25P NBR1 NCALD NCAM2 NCAPD2 NCAPD3 NCAPG NCAPG2 NCBP2L NCBP3 NCEH1 NCF2 NCF4 NCF4-AS1 NCK1 NCKAP1 NCKAP1L NCMAP NCOA1 NCOA2 NCOA3 NCOA4
NCOA5 NCOA6 NCOA7 NCOR1 NDC1 NDC80 NDEL1 NDFIP1 NDFIP2 NDFIP2-AS1 NDN NDRG1 NDRG2 NDRG4 NDST2 NDUFA1 NDUFA10 NDUFA11 NDUFA12 NDUFA2 NDUFA3P2 NDUFA5 NDUFA7 NDUFA8 NDUFA9
NDUFAF4 NDUFAF5 NDUFAF6 NDUFAF7 NDUFB11P1 NDUFB2 NDUFB3 NDUFB4 NDUFB4P10 NDUFB4P2 NDUFB9 NDUFC1 NDUFS1 NDUFS2 NDUFS3 NDUFS4 NDUFS5 NDUFS5P2 NDUFS5P6 NDUFS7 NDUFV2 NDUFV2-AS1 NEB NEBL NECAB3
NECAP1 NECTIN2 NEDD4 NEDD4L NEFL NEFM NEFMP1 NEGR1 NEIL2 NEK1 NEK10 NEK11 NEK2-DT NEK5 NEK6 NEK7 NEK9 NELFA NEMF NEMP1 NENF NEO1 NEPRO-AS1 NET1 NETO1
NETO2 NEU1 NEURL2 NEURL3 NEURL4 NEXN NF1 NF1P8 NFASC NFAT5 NFATC1 NFATC2 NFATC2IP NFATC3 NFE2L1 NFE2L1-DT NFE2L2 NFE2L3 NFIA NFIB NFIX NFKB1 NFKB2 NFKBIA NFKBIZ
NFS1 NFYC NGEF NGF-AS1 NGLY1 NHEJ1 NHERF1 NHLH2 NHLRC3 NHP2 NHSL1 NICN1 NID2 NIF3L1 NIFK NIFKP7 NIN NINL NIPAL1 NIPAL2 NIPSNAP1 NIPSNAP2 NIT1 NKAPP1 NKD1
NKILA NKIRAS1 NKIRAS2 NKRF NKTR NKX2-2 NKX2-4 NLK NLN NLRC5 NLRX1 NMBR NMD3 NME1 NME1-NME2 NME2 NME5 NME6 NME7 NME9 NMNAT2 NMRAL1 NMRAL2P NMRK1 NMT1
NNMT NOB1 NOBOX NOC3L NOD1 NOL11 NOL12 NOL3 NOL4 NOL4L NOL9 NOLC1 NOMO3 NOP10 NOP14 NOP56 NOP58 NOP9 NORAD NOSIP NOSTRIN NOTCH1 NOTCH4 NOVA1-DT NOX4
NOX4P1 NOX5 NOXO1 NPAP1P4 NPAS3 NPAT NPC1 NPC2 NPDC1 NPEPPS NPFFR2 NPHP1 NPHP3 NPIPB8 NPLOC4 NPM1 NPNT NPR1 NPR3 NPRL3 NPTX1 NPTX2 NPY5R NR0B2 NR1I2
NR2C1 NR2C2 NR2C2AP NR2F1 NR2F1-AS1 NR2F2 NR3C1 NR3C2 NR4A1 NR4A2 NR4A3 NR5A2 NR6A1 NRAD1 NRAP NRARP NRAS NRBF2 NRBP1 NRDC NRDE2 NREP NREP-AS1 NRF1 NRG3
NRG4 NRIP1 NRIP3-DT NRP1 NRP2 NRSN2 NRXN1 NRXN3 NSD2 NSD3 NSF NSMAF NSMCE1 NSMCE2 NSMCE3 NSRP1 NSUN2 NSUN3 NSUN4 NSUN6 NT5C1B NT5C1B-RDH14 NT5C2 NT5C3A NT5C3B
NT5DC1 NT5DC4 NTAN1 NTHL1 NTM NTMT1 NTNG1 NTPCR NTRAS NTRK1 NTS NUAK2 NUB1 NUBP1 NUBPL NUCB2 NUCKS1 NUCLEOLIN NUDCD1 NUDCD3 NUDT12 NUDT21 NUDT3 NUDT4 NUDT8
NUDT9 NUF2 NUFIP2 NUP107 NUP133 NUP155 NUP160 NUP188 NUP205 NUP210L NUP210P1 NUP35 NUP37 NUP42 NUP43 NUP50 NUP50-DT NUP54 NUP85 NUP88 NUP93 NUP93-DT NUP98 NUPR1 NUS1
NUSAP1 NUTF2P6 NUTM1 NUTM2A-AS1 NVL NWD1 NXF1 NXN NXPE1 NXPE2 NXPE3 NXT1 OARD1 OAS1 OASL OAT OAZ1 OAZ2 OAZ3 OCIAD2 OCLN ODAD2 ODAD4 ODAM ODC1
ODF2 ODF2L OFD1 OGA OGDH OGFOD3 OGFRL1 OGN OGT OIP5 OIP5-AS1 OLA1 OLAH OLR1 OMA1 OMD ONECUT2 OOSP2 OPA1 OPALIN OPRPN OPTN OR10A6 OR10AG1 OR10C1
OR10D1P OR10D3 OR10G2 OR10G3 OR10G6 OR10J2P OR10V1 OR11G2 OR11H12 OR11H2 OR11K2P OR13C2 OR13C5 OR13C6P OR13D1 OR14J1 OR14L1 OR1J4 OR1X5P OR2A7 OR2AD1P OR2AI1P OR2AK2 OR2B2 OR2F1
OR2G3 OR2H1 OR2H2 OR2I1 OR2J3 OR2L3 OR2L6P OR2M7 OR2S2 OR2T1 OR2T6 OR4C5 OR4D9 OR4E2 OR4H12P OR4K15 OR4K2 OR4K5 OR4K8P OR4P4 OR4V1P OR51A5P OR51C1 OR51R1P OR52B5P
OR52E6 OR52H2P OR52I2 OR52J3 OR52N2 OR52N3P OR52N4 OR52Z1 OR56B2 OR5A2 OR5AM1P OR5AN2P OR5AR1 OR5AU1 OR5B12 OR5B19P OR5BL1P OR5D18 OR5T3 OR5V1 OR6C2 OR6C72P OR6C76 OR6E1P OR6J1
OR6K2 OR6K6 OR7A17 OR7E109P OR7E12P OR7E14P OR7E162P OR7E23P OR7E35P OR7E36P OR7E46P OR7E55P OR8A1 OR8G1 OR8H1 OR8J2 OR8Q1P OR8S21P OR8X1P ORAI1 ORC1 ORC2 ORC3 ORMDL3 OS9
OSBP OSBP2 OSBPL10 OSBPL1A OSBPL3 OSBPL5 OSBPL6 OSBPL7 OSBPL8 OSBPL9 OSCAR OSER1 OSER1-DT OSGEP OSGEPL1 OSGEPL1-AS1 OSGIN2 OSTM1-AS1 OTC OTOGL OTOP3 OTOR OTP OTUB2 OTUD3
OTUD4 OTUD6B OTUD6B-AS1 OTUD7A OTUD7B OTULINL OVCH1 OVGP1 OVOL1 OVOS2P OXA1L-DT OXGR1 OXR1 OXSM OXTR P2RX4 P2RX7 P2RY12 P2RY14 P3H2 P3R3URF P3R3URF-PIK3R3 P4HA1 P4HA3 PA2G4
PAAF1 PABIR1 PABPC1 PABPC4 PABPC4L PABPN1 PACC1 PACRG PACRG-AS1 PACS1 PACSIN2 PADI4 PAFAH1B1 PAFAH1B2 PAFAH2 PAG1 PAGR1 PAH PAICS PAIP1 PAK1 PAK3 PALLD PALS2 PAM16
PAN3 PANDAR PANK1 PANK2 PANX1 PAPLN PAPOLA PAPOLG PAQR3 PAQR5 PAQR9 PAQR9-AS1 PARAIL PARD3 PARD6B PARD6G PARL PARLP1 PARM1 PARN PARP1 PARP11 PARP12 PARP14 PARP15
PARP2 PARP6 PARPBP PARS2 PART1 PARVB PARVG PASK PATJ PATL1 PATL1-DT PATZ1 PAWR PAWRP1 PAX8 PAXBP1 PAXBP1-AS1 PBLD PBOV1 PBRM1 PBX1 PCA3 PCBD1 PCBP1-AS1 PCBP2
PCBP3 PCBP4 PCCA PCCB PCDH1 PCDH10 PCDH7 PCDHA1 PCDHA13 PCDHB1 PCDHB11 PCDHB3 PCDHB7 PCDHGA2 PCDHGA3 PCDHGA6 PCDHGA8 PCDHGC3 PCDHGC4 PCED1B-AS1 PCGF3 PCGF5 PCGF6 PCID2 PCK1
PCLO PCM1 PCMT1 PCMTD1 PCNA PCNP PCNX1 PCNX2 PCNX4 PCNX4-DT PCOLCE2 PCSK5 PCSK9 PCTP PCYT1A PDAP1 PDC-AS1 PDCD10 PDCD2 PDCD4 PDCD5 PDCD6 PDCD6IP PDCD6IPP1 PDCD6IPP2
PDCL3 PDCL3P6 PDE11A PDE1A PDE1C PDE2A PDE3B PDE4A PDE4B PDE4C PDE4D PDE5A PDE6B PDE6D PDE6H PDE7B-AS1 PDE9A PDGFC PDGFRB PDHA1P1 PDHB PDHX PDIA3 PDIA4 PDIA5
PDIK1L PDK1 PDK4 PDLIM1 PDLIM3 PDLIM4 PDLIM5 PDP1 PDP2 PDRG1 PDS5B PDSS2 PDXDC1 PDXK PDZD2 PDZD8 PDZPH1P PDZRN3 PEAK1 PEAR1 PEBP4 PECAM1 PEG10 PELI2 PELP1
PELP1-DT PER2 PER3 PET100 PEX1 PEX10 PEX12 PEX19 PEX2 PEX26 PEX3 PEX5 PEX5L PEX5L-AS2 PEX6 PFAS PFDN1 PFDN4 PFKFB1 PFKFB2 PFKFB3 PFKP PFN1 PGAM1P11 PGAM1P13
PGAM1P3 PGAM1P5 PGAM1P6 PGAM5 PGAP2 PGBD1 PGC PGCKA1 PGD PGGT1B PGLS PGLS-DT PGM2 PGM3 PGM5 PGP PGR PHACTR1 PHACTR2 PHACTR3 PHACTR4 PHAX PHB2 PHC1 PHC2
PHF11 PHF12 PHF14 PHF20 PHF20L1 PHF21A PHF21B PHF3 PHF7 PHF8 PHGDH PHKB PHKBP1 PHKG1 PHKG2 PHLDA2 PHLDA3 PHLDB1 PHLDB2 PHLPP1 PHLPP2 PHPT1 PHTF1 PHTF2 PHYH
PHYHIPL PI4K2B PI4KB PIAS1 PIAS2 PIAS3 PICALM PICART1 PIERCE2 PIGB PIGC PIGF PIGH PIGK PIGL PIGM PIGN PIGO PIGO-AS1 PIGT PIGY PIH1D1 PIK3AP1 PIK3C2A PIK3C2G
PIK3C3 PIK3CA PIK3CA-DT PIK3CB PIK3IP1 PIK3R1 PIK3R2 PIK3R4 PIKFYVE PIM1 PINX1 PIP4P2 PIP5K1A PIP5K1B PIP5K1C PIP5KL1 PIPOX PISD PISRT1 PITPNB PITPNC1 PITPNM1 PITPNM2 PITX1 PITX1-AS1
PITX2 PIWIL2 PJA2 PJVK PKD1L2 PKD2 PKHD1-AS1 PKHD1L1 PKIA PKIB PKIG PKM PKN2 PKNOX1 PKNOX2 PKNOX2-DT PKP1 PKP2 PKP4 PLA2G10P1 PLA2G12A PLA2G4A PLA2G4C PLA2G4E PLA2G4E-AS1
PLA2G6 PLA2G7 PLAA PLAAT3 PLAAT4 PLAC1 PLAC8 PLAT PLB1 PLCB4 PLCD3 PLCD4 PLCG1 PLCH1 PLCXD1 PLD1 PLD2 PLD3 PLD5 PLEC PLEKHA1 PLEKHA3 PLEKHA4 PLEKHA5 PLEKHA7
PLEKHA8 PLEKHA8P1 PLEKHB1 PLEKHB2 PLEKHF1 PLEKHG1 PLEKHG2 PLEKHG3 PLEKHG4 PLEKHG7 PLEKHJ1 PLEKHM1 PLEKHS1 PLET1 PLG PLGRKT PLIN2 PLIN5 PLK1 PLK2 PLK4 PLOD2 PLPBP PLPP3 PLPP5
PLPP6 PLPPR2 PLRG1 PLS1 PLS3 PLSCR1 PLXDC1 PLXDC2 PLXNA4 PLXNA4-AS2 PLXNC1 PLXND1 PMAIP1 PMFBP1 PMM1 PMP22 PMS1 PMS2 PMS2CL PMVK PNISR PNKD PNLIPRP3 PNMA6F PNO1
PNP PNPLA5 PNPLA7 PNPLA8 PNPO PNPT1 POC1A POC1B-GALNT4 POFUT2 POFUT3 POFUT4 POGK POGLUT1 POGLUT3 POGZ POLA1 POLB POLD1 POLD2 POLD3 POLDIP2 POLDIP3 POLE4 POLG POLG-DT
POLI POLK POLM POLN POLQ POLR1C POLR1F POLR1G POLR2B POLR2D POLR2G POLR2H POLR2I POLR2M POLR3B POLR3E POLR3G POLR3GL POLR3H POM121 POM121C POMGNT2 POMK POMT2 PON1
POP1 POP5 POPDC1-AS1 POSTN POT1 POU2F1 POU2F2 POU2F3 POU5F1 POU6F2 PPA2 PPARA PPARD PPARG PPAT PPBPP2 PPFIA1 PPFIA2 PPFIA2-AS1 PPFIA4 PPFIBP1 PPFIBP2 PPHLN1 PPIA PPIAP17
PPIAP37 PPIAP46 PPIAP68 PPIC PPIF PPIG PPIH PPIL1 PPIL3 PPIL6 PPIP5K2 PPL PPM1A PPM1B PPM1D PPM1H PPM1K PPM1K-DT PPM1L PPM1N PPME1 PPP1CB PPP1CC PPP1R11 PPP1R12A
PPP1R12B PPP1R13L PPP1R15B PPP1R1C PPP1R2 PPP1R26 PPP1R35 PPP1R36 PPP1R37 PPP1R3A PPP1R3D PPP1R3F PPP1R42 PPP1R8 PPP2CA PPP2CB PPP2R1A PPP2R1B PPP2R2A PPP2R2B PPP2R3A PPP2R3B PPP2R5A PPP2R5B PPP2R5C
PPP3CA PPP3CB PPP3CB-AS1 PPP3CC PPP4R1 PPP4R3A PPP4R3B PPP4R3B-DT PPP6R1 PPP6R3 PPRC1 PPWD1 PRAC1 PRAC2 PRAME PRAMEF1 PRAMEF11 PRAMEF15 PRAMEF20 PRB1 PRB2 PRC1 PRCC PRCD PRDM1
PRDM10-DT PRDM2 PRDM4 PRDM7 PRDX1 PRDX4 PREB PRECSIT PRELID1 PRELID3A PRELID3B PREP PREX2 PRG4 PRH1 PRH1-PRR4 PRICKLE2 PRICKLE2-AS3 PRICKLE4 PRIM2 PRIM2BP PRIMA1 PRIMPOL PRKAA1 PRKAB1
PRKAB2 PRKACA PRKACB PRKAG1 PRKAG2 PRKAG2-AS2 PRKAR1A PRKAR2A PRKAR2B PRKCD PRKCE PRKCH PRKCI PRKCQ-AS1 PRKD1 PRKG1 PRLR PRM2 PRMT2 PRMT3 PRMT9 PRNCR1 PRNP PROM1 PRORSD1P
PROS1 PROSER1 PRP4K PRPF18 PRPF19 PRPF31 PRPF38A PRPF38B PRPF39 PRPF4 PRPF40B PRPS2 PRPSAP1 PRPSAP2 PRR11 PRR14L PRR16 PRR18 PRR19 PRR3 PRR4 PRR5L PRRC2A PRRC2C PRRG2
PRRG3 PRRG4 PRRT1B PRRT2 PRSS27 PRTG PSAT1 PSD2-AS1 PSD4 PSIP1 PSKH2 PSMA1 PSMA2 PSMA2P3 PSMA3 PSMA4 PSMA5 PSMA8 PSMB1 PSMB3 PSMB5 PSMB7 PSMC1P12 PSMC2 PSMC3P1
PSMC4 PSMC6 PSMD1 PSMD10 PSMD12 PSMD13 PSMD14 PSMD14-DT PSMD3 PSMD5 PSMD8P1 PSMD9 PSME2P4 PSME3 PSMF1 PSORS1C1 PSPC1 PSPC1P2 PSPH PSTK PSTPIP2 PTAFR PTCH1 PTCHD3 PTDSS1
PTEN PTGER3 PTGES3L PTGES3L-AARSD1 PTGES3P4 PTGFR PTGFRN PTGR2 PTGR3 PTGS2 PTH1R PTHLH PTK2 PTK2B PTMA PTP4A1 PTP4A1P5 PTP4A2 PTPA PTPN11 PTPN12 PTPN13 PTPN14 PTPN2 PTPN21
PTPN4 PTPRA PTPRB PTPRC PTPRC-AS1 PTPRD PTPRD-DT PTPRF PTPRG PTPRH PTPRK PTPRM PTPRQ PTPRR PTPRZ1 PTRHD1 PTS PTTG1 PTTG1IP PUF60 PUM1 PUM2 PURB PUS1 PUS3
PUS7L PVRIG PVT1 PWWP3A PXDN PXT1 PYROXD1 PYURF PZP QDPR QKI QRFPR QRICH1 QSER1 QTMAN QTRT2 R3HCC1L R3HDM1 R3HDM2 R3HDML-AS1 RAB10 RAB11A RAB11AP2 RAB11FIP3 RAB11FIP5
RAB17-DT RAB18 RAB21 RAB24 RAB27B RAB28 RAB2A RAB2B RAB30 RAB30-DT RAB31 RAB32 RAB33B RAB33B-AS1 RAB34 RAB35 RAB36 RAB37 RAB3A RAB3B RAB3C RAB3D RAB3GAP1 RAB3GAP2 RAB3IL1
RAB3IP RAB3IP-DT RAB4A RAB4A-AS1 RAB5A RAB5C RAB5IF RAB6A RAB6C RAB6C-AS1 RAB6D RAB7A RABEP1 RABEP2 RABEPK RABGAP1 RABGAP1L RABGEF1P2 RABGGTA RABGGTB RABIF RAC1 RAC1P7 RACGAP1 RACK1P1
RAD1 RAD17 RAD21 RAD21L1 RAD23A RAD23B RAD50 RAD51B RAD52 RAD54B RAD54L RAD54L2 RAD9A RADIL RAE1 RAET1E RAET1L RAF1 RAI14 RAI2 RALA RALBP1 RALGAPA1 RALGAPA1P1 RALGAPB
RALGPS2 RALYL RANBP17 RANBP2 RANBP3 RANBP6 RANBP9 RANGAP1 RANGRF RAP1A RAP1B RAP1GAP2-AS1 RAP2A RAP2C RAPGEF2 RAPGEF4 RAPGEF5 RAPGEF6 RARB RARS1 RASA1 RASAL2 RASAL2-AS1 RASEF RASGRF1
RASGRF2 RASGRP1 RASGRP3 RASGRP4 RASL10B RASL11A RASSF3 RASSF3-AS1 RASSF4 RASSF5 RASSF8 RASSF8-AS1 RAVER1 RAVER2 RB1-DT RBAK RBBP4 RBBP4P2 RBBP6 RBBP8 RBBP8-AS1 RBBP8NL RBCK1 RBFOX1 RBFOX2
RBFOX3 RBIS RBL2 RBM11 RBM11P1 RBM12B RBM12B-DT RBM14 RBM14-RBM4 RBM15 RBM17 RBM19 RBM23 RBM24 RBM25 RBM26 RBM26-AS1 RBM33 RBM33-DT RBM34 RBM38 RBM39 RBM4 RBM44 RBM47
RBM48 RBM5 RBM5-AS1 RBM6 RBM8A RBMS1 RBMS3 RBMS3-AS2 RBMS3-AS3 RBMX2P1 RBMXL1 RBPJ RBPMS RC3H1 RC3H1-DT RC3H2 RCAN1 RCAN2 RCAN3 RCBTB1 RCC1 RCHY1 RCN1 RCN2 RCN3
RCOR3 RDH11 RDX REELD1 REG1A REG4 RELCH RELL1 RELL2 RELN REPIN1 REPS1 RERE RERG RESF1 REST RETREG2 REV1 REV3L REXO2 REXO4 REXO5 RFC1 RFC3 RFFL
RFK RFPL3S RFTN1 RFWD3 RFX3 RFX7 RGL1 RGL2 RGPD2 RGS1 RGS17 RGS20 RGS21 RGS22 RGS3 RGS4 RGS5 RGS5-AS1 RGS6 RGS7 RGS9 RGSL1 RHBDD3 RHEB RHEBP3
RHEX RHOBTB1 RHOBTB2 RHOBTB3 RHOC RHOF RHOG RHOH RHOT1 RHOT2 RHPN2 RIBC2 RIC8A RIC8B RICTOR RIDA RIDAP1 RIF1 RIGI RILPL2 RIMKLB RIMOC1 RIMS1 RIMS2 RIN2
RINL RINT1 RIOK1 RIOK2 RIOK3 RIOX2 RIPK4 RIPOR2 RLIG1 RLN1 RMDN1 RMDN2 RMDN3 RMI1 RMI2 RMND1 RMND5A RMP64 RN7SKP1 RN7SKP11 RN7SKP116 RN7SKP119 RN7SKP12 RN7SKP122 RN7SKP145
RN7SKP152 RN7SKP171 RN7SKP18 RN7SKP187 RN7SKP192 RN7SKP194 RN7SKP196 RN7SKP202 RN7SKP204 RN7SKP207 RN7SKP212 RN7SKP220 RN7SKP226 RN7SKP247 RN7SKP260 RN7SKP262 RN7SKP276 RN7SKP281 RN7SKP288 RN7SKP290 RN7SKP295 RN7SKP298 RN7SKP34 RN7SKP48 RN7SKP5
RN7SKP55 RN7SKP68 RN7SKP85 RN7SKP96 RN7SL113P RN7SL116P RN7SL144P RN7SL150P RN7SL162P RN7SL167P RN7SL168P RN7SL169P RN7SL16P RN7SL174P RN7SL182P RN7SL184P RN7SL188P RN7SL193P RN7SL201P RN7SL215P RN7SL222P RN7SL23P RN7SL240P RN7SL242P RN7SL254P
RN7SL267P RN7SL275P RN7SL278P RN7SL282P RN7SL290P RN7SL299P RN7SL302P RN7SL309P RN7SL328P RN7SL329P RN7SL342P RN7SL346P RN7SL353P RN7SL369P RN7SL370P RN7SL375P RN7SL378P RN7SL382P RN7SL393P RN7SL397P RN7SL418P RN7SL431P RN7SL435P RN7SL440P RN7SL443P
RN7SL445P RN7SL446P RN7SL447P RN7SL454P RN7SL47P RN7SL480P RN7SL496P RN7SL4P RN7SL502P RN7SL504P RN7SL508P RN7SL518P RN7SL519P RN7SL51P RN7SL521P RN7SL530P RN7SL531P RN7SL535P RN7SL549P RN7SL554P RN7SL558P RN7SL567P RN7SL57P RN7SL58P RN7SL594P
RN7SL604P RN7SL625P RN7SL629P RN7SL634P RN7SL635P RN7SL638P RN7SL63P RN7SL645P RN7SL647P RN7SL652P RN7SL657P RN7SL658P RN7SL672P RN7SL679P RN7SL683P RN7SL687P RN7SL706P RN7SL718P RN7SL738P RN7SL749P RN7SL754P RN7SL762P RN7SL77P RN7SL804P RN7SL813P
RN7SL822P RN7SL825P RN7SL840P RN7SL847P RN7SL854P RNA5SP110 RNA5SP111 RNA5SP112 RNA5SP113 RNA5SP120 RNA5SP125 RNA5SP128 RNA5SP129 RNA5SP133 RNA5SP134 RNA5SP138 RNA5SP146 RNA5SP149 RNA5SP155 RNA5SP158 RNA5SP160 RNA5SP178 RNA5SP199 RNA5SP20 RNA5SP207
RNA5SP21 RNA5SP222 RNA5SP223 RNA5SP228 RNA5SP231 RNA5SP235 RNA5SP254 RNA5SP264 RNA5SP271 RNA5SP274 RNA5SP29 RNA5SP291 RNA5SP294 RNA5SP321 RNA5SP323 RNA5SP324 RNA5SP326 RNA5SP33 RNA5SP335 RNA5SP342 RNA5SP347 RNA5SP35 RNA5SP359 RNA5SP360 RNA5SP362
